hsa-miR-3913-5p
Homo sapiens, Harmonizome dataset TargetScan Predicted Nonconserved microRNA Targets

Link: http://www.targetscan.org/cgi-bin/targetscan/vert_70/targetscan.cgi?mirg=hsa-miR-3913-5p
Set type: microRNA
Association: target gene-microRNA associations predicted using nonconserved miRNA seed sequences
Measurement: association by computational motif search

Genes (575):
TTC13, YWHAZ, SKP1, KRT222, GCSAM, BCO2, S100A10, USO1, EIF4EBP2, DNAJC22, MCM8, SLC38A2, TMEM143, CSGALNACT2, SLITRK6, ODF2, CDH12, ETNK1, POGLUT1, SERINC5, ZRANB2, ENSA, TMPRSS11A, SMAD9, KRTAP4-6,
ANKRD42, FNBP1L, NRF1, MYF5, ACMSD, DDX31, LDHA, TNPO1, RHAG, BLNK, ITGAE, GPATCH4, TRIP13, ATP10B, OSGIN1, ZNF578, GATD3, NCALD, SOX17, GCNT2, SIGLEC10, FCGR2B, ERGIC1, ARHGAP42, NDUFC2,
EXT2, SULT1C2, TADA3, ATRX, E2F6, PYY, ADI1, MYO1A, AKAP19, MYOZ3, NKAIN4, SPAG16, MRTO4, PML, FUNDC2, TENT5C, MREG, DAPP1, CALHM2, AP1G2, RTL4, RNF128, DISC1, PDLIM3, RIMS1,
SLC16A2, SLC25A13, BOD1, NME4, SLC10A1, CBX5, NEXMIF, JPH4, IQCK, FCGR2A, HOXB5, ANKHD1, RNF216, RBP5, SLC43A3, CFAP91, RUSF1, GID4, SLC35E3, ALDH5A1, CREB5, FAM220A, NCOA4, CD8A, MCMBP,
MC2R, KAT14, CNOT1, SEPTIN3, TPBG, ZNF286A, NPHS2, PLIN4, TMEM127, TAL1, SARDH, TAF4B, LY6S-AS1, PTPA, ARHGAP29, SNX10, CEP20, ZNF169, STK11IP, ZNF8, GORASP1, DHX32, TMC5, CFLAR, ADHFE1,
CLSTN2, PRMT8, NOX5, ISY1, ABTB1, TPMT, HSPBAP1, LZIC, GNL3L, ATM, PLEKHF2, SAMD9, SMAGP, FUT4, SLC2A2, HOXD3, PACC1, MCCC2, MKRN2, MICAL3, NHLH1, UBA6, RHPN2, LIAS, CPXM2,
CXCL16, LCP1, TRHDE, TMEM14EP, APOL2, APOL1, PGM3, LINC01465, HCN4, PLEKHA7, PSMA1, ARIH2, ZNF775, CMPK2, ANKRD34A, ELOC, LSM4, ZRANB1, CABCOCO1, ASB8, C11orf58, CDKN2D, CERS6, FBXO10, ZNF287,
IDI2, OSM, EEPD1, ADD3, MOCS3, ANOS1, GDAP2, BTLA, RTN3, OBSL1, SYN1, PRTFDC1, TIPRL, KDM1B, SULF2, ASAP2, PECR, AKIRIN2, TUBGCP3, TOR1AIP1, SLC17A8, FAT3, FOXA2, CFAP65, SEZ6L,
GBP1, MYOD1, KITLG, CACNA2D2, AWAT2, MINDY3, PAIP1, POPDC1, TBC1D32, PLA2G12A, SCUBE3, TCIM, TMEM200A, WDR20, GSTCD, GK2, MAZ, AMFR, FKBP9, ZNF177, ATG4D, PER1, ZNF559-ZNF177, FGFR2, PI4K2A,
PCDHA9, CPD, CEACAM19, NHLRC1, PLXNA4, FRMD6, INAVA, CRMP1, STMN1, WNT2, DNAJC5G, KLHL21, KRT80, ALDH3A2, FKBP4, DUSP3, NRG3, CHST6, KDELR3, OTULIN, IYD, ZNF655, INPP5J, PCK2, SMTNL2,
MTMR11, ZBP1, CACNB4, PIP4K2A, HPRT1, PPM1D, ACTL8, OXTR, TCEA1, HILPDA, CDC40, IL1RN, SLC25A17, YAF2, ZNF629, PCLO, ERLIN2, CPNE8, KIAA0825, C1orf116, ITGB5, FRMPD2, GRB2, ZNF737, ARRDC4,
PCBP4, LIAT1, CRHR2, SOX13, STK17A, TOLLIP, PERP, BNIP5, ZNF589, YY2, DPF3, GOLIM4, CDK3, PHC2, DQX1, KLHL4, AMER3, KLHL6, FCMR, ZNF585B, KLK13, ZFP90, CEACAM7, SLC24A3, ATP2C1,
APBA2, MORC3, LOC253044, MEPCE, EMX2, RNF180, SYT13, PPM1F, TRIM25, LRRC10, LVRN, HRNR, FUT2, RBP1, RIC3, IL2, ARID5B, GCSAML, IBTK, VPS13B, CAMSAP1, CEP63, MRPS30, ABI3, RINL,
BEND2, SYT2, MPPED2, GTF2IRD2B, KCNQ5, HDAC3, GTF2IRD2, ATCAY, AP4S1, ACSL6, FAM20B, PPP1R17, MKRN1, CYSLTR2, TMTC3, PRPH2, PIGN, CCL7, SPATA31D4, STAT1, APOF, VCF2, NOL10, TRIM48, LOXL4,
ACAT1, SLC12A3, TECRL, TNRC6A, HSP90B1, SDHC, EEF2K, GFPT2, CENPQ, MKX, ITIH5, GBP3, PAK6-AS1, TLR8, LY6G5C, GATB, EXT1, TMEM200B, SMG1, SDHD, ATG16L2, FAT1, SRGN, SDK1, FCGR3B,
CLASP2, NAT1, NOTCH1, CLN6, MTCH2, KRT72, RGS3, UMPS, PDE11A, SMLR1, LPIN3, CYSLTR1, CDH2, TYRO3, CLOCK, RGS18, RABL6, OLR1, CMTM5, ASPH, KCNC4, SOCS2, NPAS2, CYP11A1, TRIM44,
ADGRG4, SIN3A, SVIL, WBP1, ASH2L, KDM4D, MMADHC, CYP19A1, GBP4, DPY19L1, WBP1L, GTF3C2, TLR7, CRYZ, VASN, XRN2, C1QTNF9, IFI27L1, NUDT16L1, DNAJC12, AP3M1, IQCJ, CMTM4, UBD, EML6,
MID2, NUMB, FCGR3A, ARHGEF12, B3GALT2, RAB26, CHST4, YY1, HELZ, ALKBH1, EIF1B, KLHDC1, CCDC107, HMGB3, SLC18A1, ODR4, SPRYD7, SLC39A4, ZNF592, FAM135B, DLGAP1, GCC1, MOSMO, DTX4, RPP21,
STK26, FBXO34, MANF, CT45A2, MYO5A, XPO4, NRG2, CALHM1, KLRG1, XKRX, HHLA1, RBMXL2, ICMT, CTDSPL2, EID2B, CD28, LAMP2, SLC25A32, AGPAT3, CCDC91, SERF1A, LOX, SLC25A10, ANKRD22, SERF1B,
COL19A1, ZEB2, UGP2, GZF1, ISG20L2, LSM1, NHERF4, SRR, INTS13, CD4, SLFN13, TNS1, PPP3R2, SRSF5, LRP11, ABLIM2, ARHGAP28, APAF1, OPN5, CD24, UGT3A1, ZKSCAN5, OCRL, CCNB3, RETNLB,
A4GNT, MLXIP, TAC3, ITSN2, MYH9, NDC1, TBC1D2B, METTL14, UCHL5, TARS3, CCNG1, ARHGAP9, TRIM39-RPP21, PRXL2B, AP4M1, INTS9, STAP1, ZNF236, FUT8, FCRL5, BCKDK, RPS6KA5, ENAM, GHR, PRLR,
LXN, NTN5, SIRPG, RIF1, CDIN1, AIRIM, MTF1, RFTN2, CD5, EVI2A, CUL4B, C3AR1, ZNF502, PLA2G7, ILF3, MACROH2A2, TNRC6C, CDKN1C, FBXW8, C1orf105, AGTR1, MLPH, TIAM1, E2F3, PALMD,
RASSF10, MATN3, KRT5, H2AZ1, SLC12A8, KRCC1, GNG5, SMARCE1, SP100, CHTOP, SYN2, IRAK3, VASH1, NEBL, ACSL5, SPATA6, SUV39H1, GNA14, C5orf24, NCKAP1, CMBL, QNG1, SOX11, PAX3, FZD2
